KIF13A
Homo sapiens, Harmonizome dataset Pathway Commons Protein-Protein Interactions

kinesin family member 13A. This gene encodes a member of the kinesin family of microtubule-based motor proteins that function in the positioning of endosomes. This family member can direct mannose-6-phosphate receptor-containing vesicles from the trans-Golgi network to the plasma membrane, and it is necessary for the steady-state distribution of late endosomes/lysosomes. It is also required for the translocation of FYVE-CENT and TTC19 from the centrosome to the midbody during cytokinesis, and it plays a role in melanosome maturation. Alternative splicing of this gene results in multiple transcript variants. [provided by RefSeq, Aug 2011] (NCBI Entrez Gene Database, 63971)

Link: http://www.ncbi.nlm.nih.gov/gene/63971
Set type: interacting protein
Association: protein-protein associations from low-throughput or high-throughput protein-protein interaction data
Measurement: association by data aggregation

Genes (16):
NCK1 SMC1A PPP1CA SMARCAD1 BCAR1 AP1G1 AP1B1 GRB2 AP1M1 PIK3R1 ATF7IP HYOU1 HNF1A M6PR GTF2H1 ADAP1
